ergotamine
Mus musculus, DrugCentral

Targets (4):
- Cckar (cholecystokinin A receptor): pIC50 4.47; gpcr
- Cckbr (cholecystokinin B receptor): pIC50 4.77; gpcr
- Htr5a (5-hydroxytryptamine (serotonin) receptor 5A): antagonist; pKi 8.4; gpcr
- Htr7 (5-hydroxytryptamine (serotonin) receptor 7): antagonist; pKi 7.3; gpcr
